Relations of Homo sapiens SSX5 in MSigDB transcription factor motif sets, through Pathway Commons

SSX5 has its expression controlled by MECOM; POU2F1.